Organism: Canis lupus familiaris
Source: Gene Ontology annotations
Aspect: biological process
Evidence codes: IEA electronic annotation

Genes annotated directly (3):
- TKFC (triokinase and FMN cyclase): involved in, IEA
- DHX58 (DExH-box helicase 58): involved in, IEA
- RIOK3 (RIO kinase 3): involved in, IEA

GO term: negative regulation of MDA-5 signaling pathway
Any process that stops, prevents, or reduces the frequency, rate or extent of the series of the MDA-5 signaling pathway.
Identifier: GO:0039534
Synonyms: negative regulation of IFIH1 signaling pathway; negative regulation of MDA-5 signalling pathway; negative regulation of MDA5 signaling pathway; negative regulation of melanoma differentiation-associated gene 5 signaling pathway
Parent terms: is a negative regulation of cytoplasmic pattern recognition receptor signaling pathway; is a regulation of MDA-5 signaling pathway
Regulates: negatively regulates MDA-5 signaling pathway
